# PMC9691391-7945884.f3.pdf-229-ENSG00000196357 ZNF565

Organism: Homo sapiens
Source: Enrichr library Rummagene transcription factors
Set type: gene sets mined from supplementary tables of open-access papers
Resource: https://rummagene.com/

Genes (36):
ATP5F1A, BMP8A, BMP8B, CENPM, CHPT1, COPS3, DGKH, DLX1, EBAG9, FAM76B, GALM, H3C13, H3C14, H3C15, IKBKB, IRGM, JMJD7-PLA2G4B, KLF11, LRRC45, MYADML2, NALF2, NEK8, ORMDL3, PCBP4, PLA2G4B,
PPP3CA, RABGEF1, SLC35C1, SMDT1, SNRPN, SNURF, SRRT, TCP11L1, TMEM255A, WDR6, ZNHIT1

Study: PMC9691391
